Organism: Drosophila melanogaster
Source: FlyEnrichr library GO Biological Process GeneRIF Predicted zscore
Set type: genes predicted for the term from their co-expression with genes already linked to it

Genes (13):
- Ada3 (transcriptional Adaptor 3)
- Cap-D2 (CAP-D2 condensin subunit)
- Cbp80 (cap binding protein 80)
- Chro (Chromator)
- CoRest (CoRest)
- egg (eggless)
- gro (groucho)
- Ino80 (INO80 complex subunit)
- pnut (peanut)
- Prp40 (pre-mRNA processing factor 40)
- pzg (putzig)
- wls (wntless)
- XNP (XNP)

Gene set: D-ribose metabolic process (GO:0006014)
